Organism: Homo sapiens
Source: Enrichr library Rummagene kinases
Set type: gene sets mined from supplementary tables of open-access papers
Resource: https://rummagene.com/

Genes (14):
SS18 NUTM2E EPC1 PRKCA EWSR1 OGA HMGA2 NUTM2B NUTM2A CAMTA1 NUTM2G NUTM2D NOTCH2 NUTM2F

Set: PMC9399837-DataSheet 1.docx-1-ALK ALK
Study: PMC9399837
